# PABPC1

Organism: Homo sapiens
Source: miEAA, NPInter mature

microRNAs (185):
hsa-miR-183-3p, hsa-miR-548l, hsa-miR-888-3p, hsa-miR-489-3p, hsa-miR-195-3p, hsa-miR-4303, hsa-miR-421, hsa-miR-133a-3p, hsa-miR-570-3p, hsa-miR-138-2-3p, hsa-miR-543, hsa-miR-539-3p, hsa-miR-613, hsa-miR-551b-3p, hsa-miR-631, hsa-miR-33b-3p, hsa-miR-524-3p, hsa-miR-488-3p, hsa-miR-548a-5p, hsa-miR-204-5p, hsa-miR-4264, hsa-miR-767-3p, hsa-miR-491-3p, hsa-miR-450a-5p, hsa-miR-22-3p,
hsa-miR-20a-3p, hsa-miR-125b-2-3p, hsa-miR-1224-3p, hsa-miR-218-1-3p, hsa-miR-3131, hsa-miR-320c, hsa-miR-376a-3p, hsa-miR-516b-3p, hsa-miR-144-3p, hsa-miR-548c-3p, hsa-miR-656-3p, hsa-miR-6504-3p, hsa-miR-3117-3p, hsa-miR-587, hsa-miR-149-3p, hsa-miR-129-2-3p, hsa-miR-300, hsa-miR-3169, hsa-miR-559, hsa-miR-670-3p, hsa-miR-1468-5p, hsa-miR-30d-3p, hsa-miR-203a-3p, hsa-miR-16-1-3p, hsa-miR-24-2-5p,
hsa-miR-2116-3p, hsa-miR-381-3p, hsa-miR-10a-3p, hsa-miR-548d-3p, hsa-miR-376b-3p, hsa-miR-744-3p, hsa-miR-19a-3p, hsa-miR-106a-3p, hsa-miR-1-3p, hsa-miR-520a-3p, hsa-miR-133b, hsa-miR-557, hsa-miR-139-3p, hsa-miR-935, hsa-miR-760, hsa-miR-628-3p, hsa-miR-520g-3p, hsa-miR-93-3p, hsa-miR-502-3p, hsa-miR-449c-3p, hsa-miR-367-3p, hsa-miR-382-3p, hsa-miR-181c-3p, hsa-miR-494-3p, hsa-miR-380-3p,
hsa-miR-302b-3p, hsa-miR-590-3p, hsa-miR-30e-3p, hsa-miR-4328, hsa-miR-548m, hsa-miR-548h-5p, hsa-miR-10b-3p, hsa-miR-320d, hsa-miR-621, hsa-miR-128-3p, hsa-miR-1303, hsa-miR-3154, hsa-miR-146a-3p, hsa-miR-4429, hsa-miR-548i, hsa-miR-193b-3p, hsa-miR-146b-3p, hsa-miR-548j-5p, hsa-miR-556-3p, hsa-miR-26a-1-3p, hsa-miR-33a-3p, hsa-miR-1283, hsa-miR-542-3p, hsa-miR-103a-2-5p, hsa-miR-1915-3p,
hsa-miR-331-3p, hsa-miR-27b-3p, hsa-miR-520h, hsa-miR-589-3p, hsa-miR-150-3p, hsa-miR-1178-3p, hsa-miR-3125, hsa-miR-3123, hsa-miR-4275, hsa-miR-619-3p, hsa-miR-944, hsa-miR-640, hsa-miR-1248, hsa-miR-2113, hsa-miR-30a-3p, hsa-miR-2114-3p, hsa-miR-4262, hsa-miR-511-5p, hsa-miR-1252-5p, hsa-miR-19b-2-5p, hsa-miR-369-3p, hsa-miR-9-3p, hsa-miR-140-3p, hsa-miR-374a-3p, hsa-miR-3118,
hsa-miR-186-3p, hsa-miR-450b-3p, hsa-miR-490-3p, hsa-miR-545-3p, hsa-miR-610, hsa-miR-513a-3p, hsa-miR-181d-5p, hsa-miR-16-2-3p, hsa-miR-507, hsa-miR-409-3p, hsa-miR-501-3p, hsa-miR-889-3p, hsa-miR-4281, hsa-miR-3171, hsa-miR-3163, hsa-miR-4311, hsa-miR-548w, hsa-miR-374b-3p, hsa-miR-206, hsa-miR-516a-3p, hsa-miR-34b-3p, hsa-miR-4307, hsa-miR-3200-3p, hsa-miR-101-3p, hsa-miR-423-3p,
hsa-miR-1282, hsa-miR-3182, hsa-miR-520d-3p, hsa-miR-181a-3p, hsa-miR-4644, hsa-miR-221-3p, hsa-miR-1179, hsa-miR-27a-3p, hsa-miR-493-5p, hsa-miR-181b-5p, hsa-miR-182-3p, hsa-miR-28-3p, hsa-miR-320b, hsa-miR-561-3p, hsa-miR-26a-2-3p, hsa-miR-497-3p, hsa-miR-3145-3p, hsa-miR-500b-5p, hsa-miR-496, hsa-miR-302d-3p, hsa-miR-4282, hsa-miR-607, hsa-miR-548n, hsa-miR-155-3p, hsa-miR-335-3p,
hsa-miR-1295a, hsa-miR-362-3p, hsa-miR-548b-3p, hsa-miR-520f-3p, hsa-miR-3064-3p, hsa-miR-223-3p, hsa-miR-19b-1-5p, hsa-miR-2052, hsa-miR-1206, hsa-miR-3133
